Organism: Mus musculus
Source: Enrichr library MGI Mammalian Phenotype 2017
Set type: genes associated with a phenotype

Genes (16):
- Akt1 (Akt serine/threonine kinase 1)
- Htr2c (5-hydroxytryptamine (serotonin) receptor 2C)
- Fto (FTO alpha-ketoglutarate dependent dioxygenase)
- Acer1 (alkaline ceramidase 1)
- Tgfb1 (transforming growth factor, beta 1)
- Ncor1 (nuclear receptor co-repressor 1)
- Gfra2 (glial cell line derived neurotrophic factor family receptor alpha 2)
- Brd2 (bromodomain containing 2)
- Hif1an (hypoxia-inducible factor 1, alpha subunit inhibitor)
- Gnas (GNAS complex locus)
- Ptpn1 (protein tyrosine phosphatase, non-receptor type 1)
- Tbc1d1 (TBC1 domain family, member 1)
- Arrdc3 (arrestin domain containing 3)
- Mark2 (MAP/microtubule affinity regulating kinase 2)
- Dll1 (delta like canonical Notch ligand 1)
- Gdf3 (growth differentiation factor 3)

Gene set: MP:0008965 increased basal metabolism
